microfilament motor activity
Xenopus tropicalis, Gene Ontology annotations

A motor activity that generates movement along a microfilament, driven by ATP hydrolysis.

Identifier: GO:0000146
Synonyms: actin filament motor activity; actin-activated ATPase activity; actin-dependent ATPase activity; actin-filament motor activity
Parent terms: is a cytoskeletal motor activity; is a polypeptide conformation or assembly isomerase activity; is a ATP-dependent activity
Child terms with annotated genes: plus-end directed microfilament motor activity (1)
Aspect: molecular function
Evidence codes: IBA biological aspect of ancestor; IEA electronic annotation

Genes annotated directly (3):
- myo3a (myosin IIIA): enables, IEA; IBA
- myo9a (myosin 9a): enables, IEA; IBA
- myo9b (myosin IXB): enables, IEA; IBA

Genes annotated directly: enables, IBA (38):
myh15, myo5a, myh13, myo1h, myh8, myh4, myo1e, myh7, myo6, myo1a, LOC100495968, myo5c, myh11, XB5900382, myh2, myo1c, LOC100485792, myh9, LOC100493774, myo19, myl6, LOC100495638, LOC101733172, myo1f, LOC100495802,
myh3, LOC100495212, myl1, myh7b, myo5b, LOC100493121, myo3b, LOC100495690, LOC100485637, LOC101730386, LOC100495065, myo1e.2, myo1d

Further genes annotated to more specific terms (1):
myo10
